Organism: Homo sapiens
Source: Enrichr library PFOCR Pathways 2023
Set type: genes read from a pathway figure of a published paper
Resource: https://pfocr.wikipathways.org/

Genes (11):
CERS4, DES, GBA1, PCX, GALC, CERS5, CERS3, CERS6, CERS1, CERS2, PC

Gene list: PMC6700246 F1
Study: PMC6700246
